# intracellular potassium ion homeostasis

Organism: Gallus gallus
Source: Gene Ontology annotations
Aspect: biological process
Evidence codes: IBA biological aspect of ancestor; IEA electronic annotation

A homeostatic process involved in the maintenance of a steady state level of potassium ions within a cell.

Genes annotated directly (6):
- ATP1A2 (ATPase Na+/K+ transporting subunit alpha 2): involved in, IBA
- ATP12A (ATPase H+/K+ transporting non-gastric alpha2 subunit): involved in, IBA
- ATP1B1 (ATPase Na+/K+ transporting subunit beta 1): involved in, IBA; IEA
- ATP1A3 (ATPase Na+/K+ transporting subunit alpha 3): involved in, IBA
- ATP1A1 (ATPase Na+/K+ transporting subunit alpha 1): involved in, IBA; IEA
- ATP1B3 (ATPase Na+/K+ transporting subunit beta 3): involved in, IBA; IEA

Genes annotated directly: involved in, IEA (4):
- KCNJ13 (Potassium inwardly rectifying channel subfamily J member 13)
- KCNMA1 (potassium calcium-activated channel subfamily M alpha 1)
- KCTD7 (potassium channel tetramerization domain containing 7)
- YWHAE (tyrosine 3-monooxygenase/tryptophan 5-monooxygenase activation protein epsilon)

Identifier: GO:0030007
Synonyms: cellular potassium ion homeostasis
Parent terms: is a intracellular monoatomic cation homeostasis; is a potassium ion homeostasis
